adapter
Homo sapiens, Harmonizome dataset GeneRIF Biological Term Annotations

Set type: biological term
Association: gene-biological term associations from literature-supported statements describing functions of genes
Measurement: association by literature curation

Genes (117):
- AGTR2 (angiotensin II receptor type 2)
- AKT1 (AKT serine/threonine kinase 1)
- AP3B1 (adaptor related protein complex 3 subunit beta 1)
- APP (amyloid beta precursor protein)
- APPL1 (adaptor protein, phosphotyrosine interacting with PH domain and leucine zipper 1)
- ASAP2 (ArfGAP with SH3 domain, ankyrin repeat and PH domain 2)
- BCAR1 (BCAR1 scaffold protein, Cas family member)
- BIN2 (bridging integrator 2)
- BIN3 (bridging integrator 3)
- BTK (Bruton tyrosine kinase)
- CAVIN3 (caveolae associated protein 3)
- CCNT1 (cyclin T1)
- CD2AP (CD2 associated protein)
- CD81 (CD81 molecule)
- CD82 (CD82 molecule)
- CDC42 (cell division cycle 42)
- CDK9 (cyclin dependent kinase 9)
- COPS5 (COP9 signalosome subunit 5)
- CUL3 (cullin 3)
- CYBA (cytochrome b-245 alpha chain)
- DHX15 (DEAH-box helicase 15)
- DLG1 (discs large MAGUK scaffold protein 1)
- DOK1 (docking protein 1)
- DOK3 (docking protein 3)
- EIF2AK2 (eukaryotic translation initiation factor 2 alpha kinase 2)
- ENG (endoglin)
- EPN1 (epsin 1)
- FGFR3 (fibroblast growth factor receptor 3)
- FLNA (filamin A)
- FREM1 (FRAS1 related extracellular matrix 1)
- FSHR (follicle stimulating hormone receptor)
- FURIN (furin, paired basic amino acid cleaving enzyme)
- FYB1 (FYN binding protein 1)
- GAB1 (GRB2 associated binding protein 1)
- GAB3 (GRB2 associated binding protein 3)
- GRB2 (growth factor receptor bound protein 2)
- GULP1 (GULP PTB domain containing engulfment adaptor 1)
- HRAS (HRas proto-oncogene, GTPase)
- IFNA1 (interferon alpha 1)
- IFNB1 (interferon beta 1)
- IL1R1 (interleukin 1 receptor type 1)
- INPP5D (inositol polyphosphate-5-phosphatase D)
- ITK (IL2 inducible T cell kinase)
- KIR2DS2 (killer cell immunoglobulin like receptor, two Ig domains and short cytoplasmic tail 2)
- KIT (KIT proto-oncogene, receptor tyrosine kinase)
- KPNA2 (karyopherin subunit alpha 2)
- LAT (linker for activation of T cells)
- LCK (LCK proto-oncogene, Src family tyrosine kinase)
- LCP2 (lymphocyte cytosolic protein 2)
- LILRA4 (leukocyte immunoglobulin like receptor A4)
- LIMS1 (LIM zinc finger domain containing 1)
- LRP1 (LDL receptor related protein 1)
- LY96 (lymphocyte antigen 96)
- MAP3K5 (mitogen-activated protein kinase kinase kinase 5)
- MAP3K7 (mitogen-activated protein kinase kinase kinase 7)
- MAVS (mitochondrial antiviral signaling protein)
- MTM1 (myotubularin 1)
- MTMR12 (myotubularin related protein 12)
- MTMR6 (myotubularin related protein 6)
- MYD88 (MYD88 innate immune signal transduction adaptor)
- MZB1 (marginal zone B and B1 cell specific protein)
- NCF1 (neutrophil cytosolic factor 1)
- NCK1 (NCK adaptor protein 1)
- NFKB1 (nuclear factor kappa B subunit 1)
- NUMB (NUMB endocytic adaptor protein)
- PAK1 (p21 (RAC1) activated kinase 1)
- PALS1 (protein associated with LIN7 1, MAGUK p55 family member)
- PARP1 (poly(ADP-ribose) polymerase 1)
- PDLIM1 (PDZ and LIM domain 1)
- PDZK1 (PDZ domain containing 1)
- PICK1 (protein interacting with PRKCA 1)
- PIK3R1 (phosphoinositide-3-kinase regulatory subunit 1)
- PIKFYVE (phosphoinositide kinase, FYVE-type zinc finger containing)
- PLEKHM1 (pleckstrin homology and RUN domain containing M1)
- PRAM1 (PML-RARA regulated adaptor molecule 1)
- PRKAA1 (protein kinase AMP-activated catalytic subunit alpha 1)
- PRKCZ (protein kinase C zeta)
- PRL (prolactin)
- PTGIR (prostaglandin I2 receptor)
- PTX3 (pentraxin 3)
- PXN (paxillin)
- PYCARD (PYD and CARD domain containing)
- PYDC1 (pyrin domain containing 1)
- RAC1 (Rac family small GTPase 1)
- RET (ret proto-oncogene)
- REV3L (REV3 like, DNA directed polymerase zeta catalytic subunit)
- RHOH (ras homolog family member H)
- RO60 (Ro60, Y RNA binding protein)
- RUSC1 (RUN and SH3 domain containing 1)
- SH2B1 (SH2B adaptor protein 1)
- SH2B2 (SH2B adaptor protein 2)
- SH2D2A (SH2 domain containing 2A)
- SHC1 (SHC adaptor protein 1)
- SKAP1 (src kinase associated phosphoprotein 1)
- SMAD7 (SMAD family member 7)
- SNAP25 (synaptosome associated protein 25)
- SPAG9 (sperm associated antigen 9)
- STAT3 (signal transducer and activator of transcription 3)
- STAT5A (signal transducer and activator of transcription 5A)
- STING1 (stimulator of interferon response cGAMP interactor 1)
- STIP1 (stress induced phosphoprotein 1)
- STK35 (serine/threonine kinase 35)
- SYK (spleen associated tyrosine kinase)
- TAB2 (TGF-beta activated kinase 1 (MAP3K7) binding protein 2)
- TEK (TEK receptor tyrosine kinase)
- TGFB1 (transforming growth factor beta 1)
- TICAM1 (TIR domain containing adaptor molecule 1)
- TICAM2 (TIR domain containing adaptor molecule 2)
- TIRAP (TIR domain containing adaptor protein)
- TLR4 (toll like receptor 4)
- TRAF2 (TNF receptor associated factor 2)
- TRAF6 (TNF receptor associated factor 6)
- VCP (valosin containing protein)
- VWA1 (von Willebrand factor A domain containing 1)
- YWHAE (tyrosine 3-monooxygenase/tryptophan 5-monooxygenase activation protein epsilon)
- ZAP70 (zeta chain of T cell receptor associated protein kinase 70)
- ZBP1 (Z-DNA binding protein 1)
